Organism: Homo sapiens
Source: Harmonizome dataset GeneRIF Biological Term Annotations
Set type: biological term
Association: gene-biological term associations from literature-supported statements describing functions of genes
Measurement: association by literature curation

Genes (52):
- ABCB1 (ATP binding cassette subfamily B member 1)
- ABCC1 (ATP binding cassette subfamily C member 1 (ABCC1 blood group))
- AGER (advanced glycosylation end-product specific receptor)
- ANG (angiogenin)
- ANO1 (anoctamin 1)
- AQP1 (aquaporin 1 (Colton blood group))
- ARMS2 (age-related maculopathy susceptibility 2)
- BIRC5 (baculoviral IAP repeat containing 5)
- C3 (complement C3)
- CCL20 (C-C motif chemokine ligand 20)
- CCR6 (C-C motif chemokine receptor 6)
- CDX2 (caudal type homeobox 2)
- CFH (complement factor H)
- CLDN3 (claudin 3)
- DLL4 (delta like canonical Notch ligand 4)
- DMD (dystrophin)
- DSCAM (DS cell adhesion molecule)
- EFEMP1 (EGF-like fibulin extracellular matrix protein 1)
- EPAS1 (endothelial PAS domain protein 1)
- GFAP (glial fibrillary acidic protein)
- HIF1A (hypoxia inducible factor 1 subunit alpha)
- HNF4A (hepatocyte nuclear factor 4 alpha)
- HRH4 (histamine receptor H4)
- HTRA1 (HtrA serine peptidase 1)
- IFNG (interferon gamma)
- KCNJ13 (potassium inwardly rectifying channel subfamily J member 13)
- LYVE1 (lymphatic vessel endothelial hyaluronan receptor 1)
- MCAM (melanoma cell adhesion molecule)
- MDK (midkine)
- MPZL2 (myelin protein zero like 2)
- MT-ND2 (mitochondrially encoded NADH dehydrogenase 2)
- MYO7A (myosin VIIA)
- NPY (neuropeptide Y)
- OAT (ornithine aminotransferase)
- PDGFRA (platelet derived growth factor receptor alpha)
- PDGFRB (platelet derived growth factor receptor beta)
- PLEKHA7 (pleckstrin homology domain containing A7)
- RGMA (repulsive guidance molecule BMP co-receptor a)
- SERPING1 (serpin family G member 1)
- SLC15A2 (solute carrier family 15 member 2)
- SLC1A2 (solute carrier family 1 member 2)
- SLC1A3 (solute carrier family 1 member 3)
- SMARCB1 (SWI/SNF related BAF chromatin remodeling complex subunit B1)
- TEAD1 (TEA domain transcription factor 1)
- TH (tyrosine hydroxylase)
- TLR3 (toll like receptor 3)
- TP53 (tumor protein p53)
- TPT1 (tumor protein, translationally-controlled 1)
- TRPV4 (transient receptor potential cation channel subfamily V member 4)
- TTR (transthyretin)
- TWIST1 (twist family bHLH transcription factor 1)
- UTRN (utrophin)

Gene set: choroid
The dark-brown vascular coat of the eye between the sclera and the retina. (BRENDA Tissue and Enzyme Source Ontology, BTO_0001829)
